Organism: Homo sapiens
Source: Enrichr library Rummagene transcription factors
Set type: gene sets mined from supplementary tables of open-access papers
Resource: https://rummagene.com/

Genes (10):
APLNR, CACNA1C, CACNA2D1, CALML5, HTR7, L1CAM, PLCB3, RYR1, SSTR2, TNC

Gene list: PMC3102637-1471-2105-12-99-S2.XLSX-11 Sigpathways In AA P 0 001-Unnamed 64 TEAD1
Study: PMC3102637
